Organism: Mus musculus
Source: Gene Ontology annotations
Aspect: biological process
Evidence codes: IEA electronic annotation; IMP mutant phenotype

Genes annotated directly (2):
- Ephb6 (Eph receptor B6): acts upstream of or within, IMP PMID:15599401
- Gata3 (GATA binding protein 3): involved in, IEA

GO term: type IV hypersensitivity
An inflammatory response driven by T cell recognition of processed soluble or cell-associated antigens leading to cytokine release and leukocyte activation.
Identifier: GO:0001806
Synonyms: delayed hypersensitivity response; delayed-type hypersensitivity
Parent terms: is a T cell mediated immunity; is a hypersensitivity
